microRNA set: Highly expressed in CD27 IgD cell
Species: Homo sapiens
Database: miEAA, Cellular miRNAome Highly expressed mature

microRNAs (11):
- hsa-let-7a-5p
- hsa-miR-26a-5p
- hsa-miR-21-5p
- hsa-miR-142-5p
- hsa-miR-155-5p
- hsa-let-7g-5p
- hsa-let-7b-5p
- hsa-miR-16-5p
- hsa-miR-26b-5p
- hsa-let-7f-5p
- hsa-let-7i-5p
